3b,4b,7a,12a-Tetrahydroxy-5b-cholanoic acid
Homo sapiens, Harmonizome dataset HMDB Metabolites of Enzymes

Link: http://www.hmdb.ca/metabolites/HMDB00311
Set type: metabolite
Association: protein-metabolite associations by manual literature curation
Measurement: association by literature curation

Genes (9):
ABCB11, ABCC3, FABP6, SLC10A1, SLC10A2, SLCO1A2, SLCO1B1, SLCO1B3, SLCO4A1
